# cAMP biosynthetic process

Organism: Candida dubliniensis CD36
Source: Gene Ontology annotations
Aspect: biological process
Evidence codes: IEA electronic annotation

The chemical reactions and pathways resulting in the formation of the nucleotide cAMP (cyclic AMP, adenosine 3',5'-cyclophosphate).

Genes annotated directly (1):
- CYR1 (adenylate cyclase): acts upstream of or within, IEA

Identifier: GO:0006171
Synonyms: 3',5' cAMP biosynthesis; 3',5' cAMP biosynthetic process; 3',5'-cAMP biosynthesis; 3',5'-cAMP biosynthetic process; adenosine 3',5'-cyclophosphate biosynthesis; adenosine 3',5'-cyclophosphate biosynthetic process
Parent terms: is a purine ribonucleotide biosynthetic process; is a cyclic nucleotide biosynthetic process; is a cAMP metabolic process
